Disease: developmental and epileptic encephalopathy 107
Species: Danio rerio
Database: Alliance of Genome Resources disease annotations
Description: A developmental and epileptic encephalopathy characterized by onset of seizures in the first months of life, severe global developmental delay, profound intellectual disability, progressive microcephaly, and hypotonia that has material basis in homozygous mutation in the NAPB gene on chromosome 20p11.
Identifier: DOID:0070393
Synonyms: DEE107; early infantile epileptic encephalopathy 107; NAPB-RELATED CONDITION
Parent terms: is a autosomal recessive disease; is a developmental and epileptic encephalopathy
Evidence codes: IEA electronic annotation

Associated genes (2):
- napba (N-ethylmaleimide-sensitive factor attachment protein, beta a): implicated via orthology, IEA based on NAPB (Hsa)
- napbb (N-ethylmaleimide-sensitive factor attachment protein, beta b): implicated via orthology, IEA based on NAPB (Hsa)
